GO term: glutamate receptor activity
Species: Mus musculus
Database: Gene Ontology annotations
Description: Combining with glutamate and transmitting the signal from one side of the membrane to the other to initiate a change in cell activity.
Identifier: GO:0008066
Parent terms: is a transmembrane signaling receptor activity
Child terms with annotated genes: glutamate-gated receptor activity (18); G protein-coupled glutamate receptor activity (9)
Aspect: molecular function
Evidence codes: IBA biological aspect of ancestor; IEA electronic annotation; ISO sequence orthology; ISS sequence or structural similarity

Genes annotated directly (12):
- Grm5 (glutamate receptor, metabotropic 5): enables, ISS; ISO
- Grin3b (glutamate receptor, ionotropic, NMDA3B): enables, IBA
- Grm6 (glutamate receptor, metabotropic 6): enables, ISS; IEA; ISO
- Grm8 (glutamate receptor, metabotropic 8): enables, ISS; ISO
- Grm2 (glutamate receptor, metabotropic 2): enables, IEA; ISO
- Grin3a (glutamate receptor ionotropic, NMDA3A): enables, IBA
- Grik5 (glutamate receptor, ionotropic, kainate 5 (gamma 2)): enables, ISO
- Grik3 (glutamate receptor, ionotropic, kainate 3): enables, ISO
- Grm7 (glutamate receptor, metabotropic 7): enables, ISS; IEA; ISO
- Grm4 (glutamate receptor, metabotropic 4): enables, ISS; ISO
- Grm1 (glutamate receptor, metabotropic 1): enables, ISS; IEA; ISO
- Grik2 (glutamate receptor, ionotropic, kainate 2 (beta 2)): enables, ISO; IEA

Further genes annotated to more specific terms (14):
Grid2, Grik4, Grm3, Grin2d, Grik1, Gria4, Grin2b, Grin1, Gria3, Gria2, Gria1, Grin2a, Grid1, Grin2c
